Connective_tissue (part 4 of 4)
Homo sapiens, Enrichr library Jensen TISSUES

Set type: genes or proteins expressed in a tissue or cell type
Resource: http://tissues.jensenlab.org/

Genes, continued:
SEPTIN12, SEPTIN14, SEPTIN2, SEPTIN3, SEPTIN4, SEPTIN7, SEPTIN9, SERAC1, SERBP1, SERGEF, SERINC1, SERINC2, SERINC5, SERP1, SERP2, SERPINA1, SERPINA3, SERPINA7, SERPINB12, SERPINB5, SERPINB6, SERPINB8, SERPINC1, SERPINE1, SERPINF1,
SERPINF2, SERPING1, SERPINH1, SERPINI1, SERTAD2, SERTAD4, SESN2, SET, SETD1A, SETD2, SETD4, SETD5, SETD6, SETD7, SETD9, SETDB2, SF3A1, SF3A2, SF3A3, SF3B1, SF3B2, SF3B3, SFMBT2, SFPQ, SFRP1,
SFRP2, SFRP5, SFSWAP, SFT2D1, SFTPA1, SFXN1, SFXN3, SFXN4, SFXN5, SGCA, SGCB, SGCG, SGF29, SGIP1, SGK1, SGMS1, SGMS2, SGO1, SGSM1, SGSM2, SGSM3, SGTA, SGTB, SH2B2, SH2B3,
SH2D1B, SH2D3A, SH2D4B, SH2D5, SH3BGRL2, SH3BGRL3, SH3BP2, SH3BP4, SH3BP5L, SH3D19, SH3GL1, SH3GLB1, SH3GLB2, SH3KBP1, SH3PXD2A, SH3PXD2B, SH3RF2, SH3RF3, SH3TC1, SH3TC2, SHANK1, SHARPIN, SHB, SHC1, SHC3,
SHCBP1, SHCBP1L, SHE, SHF, SHFL, SHH, SHISA5, SHISA6, SHISAL1, SHLD1, SHMT1, SHOC2, SHPRH, SHROOM1, SHROOM2, SHROOM3, SHROOM4, SHTN1, SIAE, SIAH1, SIDT1, SIGIRR, SIGLEC10, SIGLEC5, SIGLEC7,
SIGLEC8, SIGLECL1, SIGMAR1, SIK1, SIK2, SIK3, SIKE1, SIL1, SIM1, SIM2, SIN3A, SINHCAF, SIPA1, SIPA1L1, SIPA1L2, SIPA1L3, SIRAL1, SIRAL2, SIRPA, SIRPB2, SIRT1, SIRT3, SIRT4, SIRT5, SIX4,
SIX5, SIX6, SKA1, SKA3, SKAP1, SKAP2, SKI, SKIC3, SKIC8, SKIDA1, SKIL, SKP1, SLA, SLAIN1, SLAMF6, SLBP, SLC10A2, SLC10A3, SLC10A7, SLC11A1, SLC11A2, SLC12A1, SLC12A2, SLC12A3, SLC12A4,
SLC12A6, SLC12A7, SLC12A8, SLC13A1, SLC15A1, SLC15A4, SLC16A12, SLC16A14, SLC16A2, SLC16A3, SLC16A4, SLC17A3, SLC17A5, SLC17A7, SLC18A2, SLC18A3, SLC18B1, SLC19A2, SLC19A3, SLC1A1, SLC1A5, SLC1A6, SLC20A1, SLC22A23, SLC22A24,
SLC22A25, SLC22A3, SLC22A7, SLC24A2, SLC24A3, SLC25A1, SLC25A10, SLC25A11, SLC25A12, SLC25A15, SLC25A16, SLC25A17, SLC25A2, SLC25A20, SLC25A24, SLC25A27, SLC25A3, SLC25A30, SLC25A33, SLC25A37, SLC25A38, SLC25A4, SLC25A48, SLC25A5, SLC25A51,
SLC25A52, SLC25A53, SLC25A6, SLC26A1, SLC26A2, SLC26A8, SLC27A1, SLC27A3, SLC27A4, SLC27A6, SLC28A3, SLC29A1, SLC29A2, SLC2A12, SLC2A3, SLC2A4, SLC2A5, SLC2A6, SLC30A2, SLC30A5, SLC30A7, SLC30A9, SLC31A1, SLC31A2, SLC33A1,
SLC35A2, SLC35B3, SLC35D3, SLC35E2B, SLC35F1, SLC35F6, SLC35H1, SLC36A2, SLC36A4, SLC37A1, SLC37A2, SLC38A10, SLC38A11, SLC38A12, SLC38A2, SLC38A4, SLC38A7, SLC39A1, SLC39A10, SLC39A13, SLC39A14, SLC39A3, SLC39A5, SLC39A6, SLC39A8,
SLC39A9, SLC41A1, SLC41A2, SLC41A3, SLC43A1, SLC43A3, SLC44A5, SLC45A4, SLC46A3, SLC4A10, SLC4A11, SLC4A1AP, SLC4A2, SLC4A4, SLC4A5, SLC4A7, SLC4A8, SLC4A9, SLC50A1, SLC51B, SLC52A3, SLC5A11, SLC5A12, SLC5A3, SLC5A5,
SLC60A2, SLC67A2, SLC6A15, SLC6A17, SLC6A20, SLC6A3, SLC6A5, SLC6A7, SLC6A8, SLC6A9, SLC71A2, SLC7A1, SLC7A10, SLC7A2, SLC7A4, SLC7A6OS, SLC7A7, SLC8A3, SLC9A1, SLC9A2, SLC9A3, SLC9A5, SLC9A6, SLC9A7, SLC9A8,
SLC9B1, SLC9B2, SLC9D1, SLCO4A1, SLCO4C1, SLF2, SLFN11, SLFN12L, SLFN14, SLFN5, SLIRP, SLIT2, SLITRK3, SLITRK5, SLITRK6, SLK, SLN, SLTM, SLU7, SLX4, SLX4IP, SLX9, SMAD1, SMAD2, SMAD3,
SMAD5, SMAD7, SMAD9, SMAGP, SMAP1, SMAP2, SMARCA2, SMARCA4, SMARCA5, SMARCAD1, SMARCB1, SMARCC1, SMARCC2, SMARCD1, SMARCD3, SMARCE1, SMC1A, SMC3, SMC4, SMCO2, SMCO3, SMCO4, SMCR8, SMG1, SMG6,
SMG8, SMG9, SMIM19, SMIM20, SMIM23, SMIM29, SMIM7, SMN2, SMO, SMOC1, SMOX, SMPD1, SMPD2, SMPD3, SMPD4, SMPDL3A, SMPDL3B, SMTNL1, SMTNL2, SMU1, SMURF1, SMYD2, SMYD3, SMYD4, SNAI1,
SNAI2, SNAI3, SNAP23, SNAP25, SNAP29, SNAP47, SNAP91, SNAPC4, SNAPIN, SNCAIP, SNCG, SND1, SNED1, SNIP1, SNN, SNORC, SNRNP200, SNRNP25, SNRNP27, SNRNP35, SNRNP40, SNRNP48, SNRNP70, SNRPA, SNRPA1,
SNRPC, SNRPD1, SNRPD2, SNRPD3, SNRPG, SNTB1, SNU13, SNW1, SNX1, SNX10, SNX11, SNX14, SNX15, SNX16, SNX17, SNX18, SNX2, SNX21, SNX22, SNX24, SNX29, SNX3, SNX30, SNX31, SNX32,
SNX33, SNX4, SNX5, SNX8, SNX9, SOBP, SOCS1, SOCS2, SOCS3, SOCS5, SOD1, SOD2, SOD3, SOFU1, SORBS2, SORL1, SORT1, SOS1, SOS2, SOST, SOWAHA, SOWAHB, SOWAHC, SOWAHD, SOX10,
SOX2, SOX30, SOX6, SOX7, SOX8, SOX9, SP1, SP100, SP110, SP2, SP3, SP4, SP6, SP8, SPACA9, SPAG16, SPAG17, SPAG5, SPAG7, SPAG8, SPAG9, SPANXN4, SPARC, SPARCL1, SPAST,
SPATA12, SPATA17, SPATA20, SPATA21, SPATA25, SPATA2L, SPATA31F1, SPATA31G1, SPATA6, SPATA9, SPATC1, SPATC1L, SPATS2, SPCS2, SPDL1, SPDYE1, SPDYE2, SPDYE4, SPECC1, SPEF1, SPEF2, SPEG, SPEN, SPG11, SPG21,
SPHK1, SPHKAP, SPIC, SPICE1, SPIDR, SPIN1, SPIN2A, SPIN2B, SPINDOC, SPINK5, SPINT1, SPINT3, SPIRE1, SPIRE2, SPMAP1, SPMIP10, SPMIP3, SPMIP7, SPMIP9, SPOCK1, SPON2, SPOPL, SPP1, SPPL2A, SPR,
SPRED1, SPRED2, SPRING1, SPRY1, SPRY3, SPRY4, SPRYD3, SPSB1, SPSB3, SPTA1, SPTAN1, SPTB, SPTBN1, SPTBN4, SPTLC1, SPTY2D1, SPX, SPZ1, SQLE, SQOR, SQSTM1, SRA1, SRCAP, SRCIN1, SRD5A3,
SREBF2, SREK1IP1, SRF, SRGAP2, SRGAP3, SRM, SRMS, SRP19, SRP72, SRPK1, SRPK2, SRPX2, SRR, SRRD, SRRM1, SRRM2, SRRM3, SRRT, SRSF1, SRSF11, SRSF2, SRSF3, SRSF4, SRSF6, SRSF7,
SS18, SS18L1, SSB, SSBP1, SSBP2, SSC5D, SSH2, SSMEM1, SSR1, SSR3, SSR4, SST, SSTR1, SSTR2, SSX1, SSX2, SSX2B, SSX2IP, SSX3, SSX4, SSX5, ST13, ST18, ST3GAL1, ST3GAL2,
ST6GAL2, ST7, ST7L, ST8SIA1, ST8SIA5, ST8SIA6, STAB1, STAC, STAG1, STAG2, STAG3, STAM, STAM2, STAMBP, STAMBPL1, STAP2, STARD13, STARD3, STARD3NL, STARD4, STARD5, STARD6, STARD7, STARD8, STARD9,
STAT1, STAT2, STAT3, STAT4, STAT5A, STAT5B, STAU1, STAU2, STC1, STC2, STEAP2, STEAP3, STEEP1, STIM1, STIM2, STING1, STK10, STK11, STK11IP, STK17A, STK17B, STK26, STK32B, STK32C, STK33,
STK36, STK38, STK4, STMN1, STMN3, STMN4, STOM, STOML1, STOML2, STOML3, STON1, STON2, STOX1, STPG4, STRA13, STRA6, STRAP, STRC, STRIP1, STRN, STRN3, STT3A, STT3B, STUB1, STX10,
STX11, STX12, STX16, STX18, STX19, STX2, STX4, STX5, STX6, STX8, STXBP1, STXBP3, STXBP4, STXBP5, STXBP6, STYXL1, STYXL2, SUB1, SUCLA2, SUCLG1, SUCO, SUDS3, SUFU, SUGCT, SUGP1,
SUGP2, SUGT1, SULT1E1, SULT2A1, SULT2B1, SUMF1, SUMF2, SUMO1, SUMO2, SUMO3, SUMO4, SUN2, SUN3, SUPT16H, SUPT20H, SUPT3H, SUPT5H, SUPT6H, SUPT7L, SUPV3L1, SURF1, SURF2, SURF6, SUSD2, SUSD3,
SUSD6, SV2A, SV2B, SV2C, SVBP, SVIL, SVIP, SVOP, SVOPL, SWI5, SWT1, SYAP1, SYCE1, SYCP2L, SYCP3, SYDE2, SYF2, SYK, SYMPK, SYN1, SYNC, SYNCRIP, SYNDIG1L, SYNE1, SYNE3,
SYNGR1, SYNGR3, SYNJ1, SYNJ2, SYNJ2BP, SYNM, SYNPO, SYNRG, SYP, SYT11, SYT12, SYT13, SYT15, SYT16, SYT17, SYT6, SYT7, SYT8, SYTL1, SYTL2, SYTL3, SYTL4, SYVN1, SZRD1, SZT2,
TAAR1, TAAR5, TAB1, TAB3, TAC1, TACC1, TACC2, TACO1, TACR3, TADA1, TADA2B, TADA3, TAF1, TAF10, TAF12, TAF13, TAF15, TAF1A, TAF4, TAF4B, TAF5, TAF6, TAF6L, TAF7, TAF7L,
TAF8, TAFA1, TAFA2, TAFA5, TAFAZZIN, TAGAP, TAL2, TALDO1, TAMALIN, TANC2, TANGO2, TANGO6, TANK, TAOK1, TAOK3, TAPBPL, TARBP1, TARBP2, TARDBP, TARS1, TARS2, TAS1R1, TAS2R42, TASOR, TASOR2,
TASP1, TATDN1, TATDN2, TATDN3, TAX1BP3, TBATA, TBC1D1, TBC1D12, TBC1D13, TBC1D15, TBC1D16, TBC1D19, TBC1D2, TBC1D20, TBC1D21, TBC1D22B, TBC1D23, TBC1D24, TBC1D26, TBC1D2B, TBC1D30, TBC1D31, TBC1D32, TBC1D5, TBC1D7,
TBC1D8B, TBC1D9, TBC1D9B, TBCA, TBCB, TBCC, TBCD, TBCE, TBCEL, TBCK, TBK1, TBKBP1, TBL1X, TBL1XR1, TBL1Y, TBP, TBR1, TBX10, TBX18, TBX19, TBX2, TBX21, TBX22, TBX3, TBX5,
TBXAS1, TC2N, TCAF2, TCEA1, TCEA2, TCEA3, TCEAL1, TCEAL3, TCEAL5, TCEAL6, TCEAL7, TCEAL8, TCEAL9, TCEANC, TCERG1, TCF12, TCF20, TCF21, TCF25, TCF3, TCF4, TCF7L2, TCFL5, TCHH, TCHP,
TCIRG1, TCL1B, TCN1, TCOF1, TCP10L2, TCP11L1, TCP11L2, TCTA, TCTN1, TCTN3, TDG, TDO2, TDRD1, TDRD12, TDRD3, TDRD5, TDRD7, TDRD9, TDRKH, TDRP, TECPR1, TEDC1, TEDC2, TEF, TEK,
TEKT1, TEKT2, TEKT4, TELO2, TENM1, TENM2, TENT4A, TEP1, TERB1, TERB2, TERF2, TERF2IP, TES, TESC, TESMIN, TESPA1, TET1, TET2, TET3, TEX13B, TEX14, TEX2, TEX22, TEX26, TEX29,
TEX35, TEX9, TF, TFAM, TFAP2B, TFAP2D, TFB2M, TFDP1, TFDP2, TFE3, TFEC, TFF1, TFG, TFPI, TFPT, TFR2, TFRC, TGDS, TGFA, TGFB1I1, TGFB3, TGFBR1, TGFBR3, TGFBRAP1, TGIF1,
TGM2, TGM4, TGM5, TGOLN2, TGS1, TH, THADA, THAP11, THAP12, THAP5, THAP6, THAP9, THBS2, THBS3, THBS4, THEM4, THEM6, THEMIS, THEMIS2, THG1L, THOC2, THOC6, THOC7, THRA, THRAP3,
THRB, THRSP, THSD1, THSD4, THSD7A, THSD7B, THUMPD2, THUMPD3, THY1, THYN1, TIAM1, TIAM2, TICAM1, TIFA, TIGAR, TIGD3, TIGD4, TIGD6, TIGD7, TIMCC, TIMM10, TIMM10B, TIMM17A, TIMM21, TIMM23B,
TIMM29, TIMM44, TIMM50, TIMM8B, TIMM9, TIMP2, TIMP3, TIMP4, TINAG, TIPARP, TIPRL, TJAP1, TJP1, TJP2, TK2, TKT, TKTL2, TLCD1, TLCD2, TLCD4, TLDC2, TLE1, TLK1, TLN1, TLN2,
TLR4, TLR5, TLR9, TLX3, TM2D2, TM9SF3, TMA16, TMBIM1, TMBIM6, TMC2, TMC3, TMC5, TMC6, TMC7, TMC8, TMCC2, TMCC3, TMED1, TMED10, TMED3, TMED4, TMED5, TMED6, TMED8, TMED9,
TMEFF2, TMEM102, TMEM109, TMEM115, TMEM116, TMEM119, TMEM120B, TMEM123, TMEM126A, TMEM126B, TMEM127, TMEM128, TMEM130, TMEM131L, TMEM132B, TMEM132C, TMEM132E-DT, TMEM134, TMEM139, TMEM141, TMEM143, TMEM144, TMEM150A, TMEM151A, TMEM151B,
TMEM156, TMEM160, TMEM161A, TMEM164, TMEM165, TMEM168, TMEM17, TMEM170B, TMEM171, TMEM175, TMEM176A, TMEM181, TMEM184C, TMEM186, TMEM192, TMEM196, TMEM205, TMEM208, TMEM212, TMEM218, TMEM229A, TMEM230, TMEM231, TMEM232, TMEM233,
TMEM237, TMEM242, TMEM244, TMEM245, TMEM248, TMEM25, TMEM252, TMEM254, TMEM255B, TMEM258, TMEM260, TMEM263, TMEM266, TMEM268, TMEM273, TMEM35B, TMEM38A, TMEM38B, TMEM39B, TMEM41B, TMEM43, TMEM45A, TMEM45B, TMEM47, TMEM50B,
TMEM51, TMEM51-AS2, TMEM52B, TMEM53, TMEM61, TMEM63C, TMEM65, TMEM67, TMEM68, TMEM74, TMEM74B, TMEM78, TMEM86B, TMEM88, TMEM8B, TMEM9, TMEM94, TMEM98, TMEM9B, TMIE, TMIGD1, TMLHE, TMOD3, TMPO, TMPPE,
TMPRSS11B, TMPRSS11F, TMPRSS3, TMPRSS4, TMPRSS7, TMSB4X, TMT1A, TMTC1, TMTC2, TMTC3, TMTC4, TMUB1, TMUB2, TMX1, TMX3, TMX4, TNFAIP2, TNFAIP3, TNFAIP6, TNFAIP8, TNFRSF10B, TNFRSF10C, TNFRSF11A, TNFRSF11B, TNFRSF12A,
TNFRSF13B, TNFRSF14, TNFRSF17, TNFRSF1A, TNFRSF1B, TNFRSF21, TNFRSF9, TNFSF10, TNFSF12, TNFSF13B, TNFSF15, TNFSF18, TNFSF9, TNIK, TNIP1, TNIP2, TNIP3, TNK1, TNK2, TNKS, TNN, TNNC2, TNNI1, TNPO1, TNPO3,
TNR, TNRC18, TNRC6A, TNS1, TNS3, TNS4, TOB1, TOGARAM2, TOLLIP, TOM1, TOM1L1, TOM1L2, TOMM20, TOMM22, TOMM40, TOMM70, TOP1, TOP1MT, TOP2A, TOP2B, TOP6BL, TOPAZ1, TOPBP1, TOPORS, TOR1A,
TOR1AIP1, TOR1B, TOR4A, TP53, TP53AIP1, TP53BP1, TP53BP2, TP53I3, TP53INP1, TP53RK, TP73, TPBG, TPCN2, TPD52, TPD52L2, TPD52L3, TPGS2, TPH1, TPH2, TPI1, TPK1, TPM1, TPM3, TPM4, TPMT,
TPP2, TPR, TPRG1L, TPRKB, TPRN, TPSAB1, TPSD1, TPST1, TPST2, TPT1, TPX2, TRA2B, TRABD, TRABD2A, TRADD, TRAF1, TRAF2, TRAF3IP2, TRAF3IP3, TRAF4, TRAF5, TRAF6, TRAF7, TRAFD1, TRAIP,
TRAK1, TRAK2, TRAM1, TRAM2, TRAP1, TRAPPC11, TRAPPC12, TRAPPC13, TRAPPC14, TRAPPC2, TRAPPC2L, TRAPPC4, TRAPPC6A, TRAPPC6B, TRAPPC8, TRAPPC9, TRARG1, TRAT1, TRDMT1, TRDN, TREM1, TREM2, TREML2, TREML4, TREX1,
TRH, TRIAP1, TRIB3, TRIM11, TRIM13, TRIM14, TRIM21, TRIM22, TRIM23, TRIM25, TRIM28, TRIM3, TRIM32, TRIM33, TRIM35, TRIM37, TRIM42, TRIM43, TRIM44, TRIM46, TRIM49C, TRIM5, TRIM50, TRIM52, TRIM55,
TRIM56, TRIM59, TRIM60, TRIM65, TRIM66, TRIM67, TRIM68, TRIM69, TRIM7, TRIM71, TRIML1, TRIO, TRIOBP, TRIP11, TRIP13, TRIP4, TRIP6, TRIR, TRMT1, TRMT10C, TRMT11, TRMT112, TRMT2A, TRMT2B, TRMT5,
TRMT6, TRMT61B, TRMT9B, TRMU, TRNAU1AP, TRNT1, TRO, TROAP, TRPC1, TRPC3, TRPC4AP, TRPC7, TRPM1, TRPM2, TRPM5, TRPM6, TRPM7, TRPM8, TRPV2, TRPV6, TRRAP, TRUB1, TRUB2, TSACC, TSC1,
TSC2, TSC22D2, TSC22D4, TSEN15, TSEN34, TSFM, TSG101, TSGA10, TSHZ1, TSHZ2, TSHZ3, TSKS, TSLIG1, TSLIG2, TSLIG3A, TSLIG3B, TSLIG3C, TSNAX, TSNAXIP1, TSPAN1, TSPAN12, TSPAN16, TSPAN3, TSPAN32, TSPAN33,
TSPAN9, TSPEAR, TSPO, TSPOAP1, TSPYL4, TSR2, TSR3, TSSC4, TST, TSTD2, TTBK2, TTC1, TTC12, TTC16, TTC17, TTC19, TTC22, TTC23, TTC24, TTC27, TTC3, TTC31, TTC33, TTC38, TTC39A,
TTC4, TTC7A, TTC8, TTC9C, TTF1, TTI2, TTK, TTLL10, TTLL13, TTLL2, TTLL4, TTLL5, TTLL6, TTLL8, TTLL9, TTN, TTR, TTYH1, TUB, TUBA1A, TUBA1B, TUBA1C, TUBA3C, TUBA3E, TUBA4A,
TUBA8, TUBAL3, TUBB1, TUBB2A, TUBB2B, TUBB3, TUBB4A, TUBB4B, TUBB6, TUBB8, TUBD1, TUBE1, TUBG1, TUBG2, TUBGCP2, TUBGCP3, TUBGCP4, TUBGCP5, TUFM, TUFT1, TULP2, TULP4, TUSC1, TUSC3, TUT7,
TVP23A, TWF1, TWNK, TWSG1, TXLNA, TXLNB, TXN2, TXNDC11, TXNDC12, TXNDC16, TXNDC5, TXNDC9, TXNIP, TXNL1, TXNRD1, TXNRD2, TYK2, TYMP, TYMS, TYMSOS, TYSND1, TYW1, TYW2, TYW3, U2AF1,
U2AF1L4, U2AF2, U2SURP, UAP1L1, UBA1, UBA2, UBA3, UBA5, UBA52, UBA7, UBAC1, UBAC2, UBALD1, UBAP1, UBAP2L, UBASH3B, UBB, UBC, UBE2C, UBE2D1, UBE2D2, UBE2D4, UBE2E2, UBE2F, UBE2G1,
UBE2I, UBE2J1, UBE2K, UBE2L6, UBE2M, UBE2S, UBE2T, UBE2U, UBE2W, UBE2Z, UBE3A, UBE3B, UBE3C, UBE4B, UBFD1, UBL4B, UBL7, UBLCP1, UBOX5, UBQLN1, UBQLN2, UBR1, UBR2, UBR3, UBR7,
UBTD1, UBTD2, UBTF, UBXN1, UBXN10, UBXN11, UBXN2B, UBXN4, UBXN6, UBXN7, UCHL1, UCHL3, UCHL5, UCK1, UCKL1, UCMA, UCN, UCN3, UCP1, UCP2, UCP3, UFC1, UFM1, UFSP1, UFSP2,
UGCG, UGDH, UGGT1, UGT8, UHRF2, UIMC1, ULBP2, ULK2, ULK4, UMPS, UNC13A, UNC13B, UNC13C, UNC45A, UNC45B, UNC50, UNC5CL, UNC5D, UNC93A, UNC93B1, UNG, UNK, UPF1, UPF3A, UPK1A,
UPK1B, UPK3B, UQCC1, UQCC2, UQCC3, UQCC6, UQCRB, UQCRC1, UQCRC2, UQCRFS1, UQCRQ, URAD, URB1, URGCP, URM1, UROC1, UROD, UROS, USB1, USE1, USF1, USF3, USH1C, USH1G, USO1,
USP10, USP12, USP14, USP15, USP16, USP17L10, USP17L13, USP17L15, USP17L18, USP17L2, USP17L20, USP17L21, USP18, USP2, USP20, USP21, USP22, USP24, USP25, USP29, USP30, USP31, USP33, USP34, USP36,
USP37, USP4, USP40, USP42, USP43, USP44, USP45, USP46, USP47, USP48, USP5, USP50, USP53, USP54, USP6NL, USP7, USP8, USP9X, USPL1, UTP11, UTP14C, UTP3, UTP4, UTP6, UTRN,
UTS2, UTS2B, UXS1, UXT, VAMP7, VAPA, VAPB, VASH1, VASH2, VASP, VAT1, VAT1L, VAV1, VAV2, VAV3, VBP1, VCAM1, VCAN, VCF1, VCF2, VCL, VCP, VCPKMT, VDAC1, VDAC2,
VEGFA, VEGFD, VENTX, VEPH1, VEZF1, VEZT, VGF, VILL, VIM, VIP, VIPR1, VIPR2, VIRMA, VKORC1, VMA22, VMO1, VMP1, VNN3P, VPREB3, VPS13A, VPS13C, VPS16, VPS25, VPS26A, VPS26B,
VPS26C, VPS28, VPS29, VPS33A, VPS35, VPS35L, VPS36, VPS37A, VPS37B, VPS37C, VPS37D, VPS41, VPS45, VPS4A, VPS50, VPS51, VPS53, VRK2, VRK3, VSIG10, VSIG4, VSIG8, VSTM2A, VSTM4, VSTM5,
VTA1, VTI1A, VTI1B, VWA1, VWA2, VWA3A, VWA3B, VWA5A, VWA5B1, VWA5B2, VWA8, VWCE, VWF, WAPL, WAS, WASF1, WASF2, WASF3, WASH4P, WASHC2A, WASHC3, WASHC4, WASHC5, WASL, WBP11,
WBP1L, WBP4, WDCP, WDFY1, WDFY4, WDPCP, WDR1, WDR11, WDR12, WDR18, WDR19, WDR24, WDR25, WDR27, WDR31, WDR33, WDR35, WDR36, WDR37, WDR41, WDR43, WDR46, WDR47, WDR48, WDR49,
WDR53, WDR54, WDR55, WDR59, WDR5B, WDR62, WDR64, WDR7, WDR72, WDR73, WDR75, WDR77, WDR81, WDR83, WDR86, WDR87, WDR88, WDR91, WDR93, WDTC1, WEE2, WFDC1, WFDC5, WFIKKN2, WFS1,
WHAMM, WIF1, WIPF1, WIPF3, WIPI1, WIZ, WNK1, WNK2, WNK3, WNK4, WNT10A, WNT16, WNT2, WNT8A, WRAP53, WRN, WRNIP1, WSCD2, WT1, WTAP, WWC1, WWC2, WWC3, WWP1, WWP2,
WWTR1, XAGE2, XAGE3, XAGE5, XCR1, XIAP, XK, XKR3, XKR4, XKR6, XPA, XPC, XPNPEP1, XPNPEP2, XPO1, XPO5, XPO7, XPOT, XRCC1, XRCC4, XRCC5, XRCC6, XRN1, XRN2, XRRA1,
XTBD1, XYLB, XYLT1, YAE1, YAF2, YAP1, YARS1, YBEY, YBX1, YBX3, YES1, YG018, YI025, YI029, YIPF2, YIPF4, YIPF6, YIPF7, YJU2, YJU2B, YK004, YK019, YKT6, YO026, YOD1,
YPEL1, YPEL2, YPEL3, YPEL4, YPEL5, YQ037, YS003, YTHDC2, YTHDF2, YWHAB, YWHAE, YWHAG, YWHAH, YWHAQ, YWHAZ, YY1, YY1AP1, YY2, ZAR1L, ZBED10P, ZBED11, ZBED2, ZBED3, ZBED4, ZBED5,
ZBED8L, ZBTB1, ZBTB10, ZBTB11, ZBTB14, ZBTB17, ZBTB2, ZBTB20, ZBTB21, ZBTB26, ZBTB3, ZBTB33, ZBTB34, ZBTB35, ZBTB37, ZBTB39, ZBTB4, ZBTB40, ZBTB41, ZBTB43, ZBTB44, ZBTB45, ZBTB48, ZBTB49, ZBTB5,
ZBTB7A, ZBTB8A, ZC2HC1A, ZC2HC1B, ZC2HC1C, ZC3H10, ZC3H11A, ZC3H11D, ZC3H12A, ZC3H12C, ZC3H12D, ZC3H13, ZC3H15, ZC3H18, ZC3H3, ZC3H4, ZC3H6, ZC3H7B, ZC3H8, ZC3HAV1L, ZC3HC1, ZCCHC12, ZCCHC2, ZCCHC24, ZCCHC3,
ZCCHC4, ZCCHC7, ZCCHC8, ZCCHC9, ZCWPW1, ZCWPW2, ZDBF2, ZDHHC12, ZDHHC15, ZDHHC17, ZDHHC18, ZDHHC2, ZDHHC20, ZDHHC23, ZDHHC24, ZDHHC4, ZDHHC5, ZDHHC6, ZDHHC8, ZDHHC9, ZEB1, ZEB2, ZFAND1, ZFAND2A, ZFAND2B,
ZFAND3, ZFAND5, ZFC3H1, ZFHX2, ZFHX3, ZFHX4, ZFP1, ZFP14, ZFP28, ZFP30, ZFP36, ZFP36L1, ZFP36L2, ZFP42, ZFP69, ZFP69B, ZFP90, ZFPL1, ZFPM2, ZFR, ZFR2, ZFTRAF1, ZFX, ZFYVE1, ZFYVE16,
ZFYVE19, ZFYVE27, ZFYVE28, ZGLP1, ZGPAT, ZHX2, ZIC3, ZIM3, ZKSCAN1, ZKSCAN3, ZKSCAN4, ZKSCAN5, ZKSCAN8, ZMAT2, ZMAT5, ZMIZ2, ZMYM2, ZMYM3, ZMYM4, ZMYM5, ZMYND10, ZMYND11, ZMYND19, ZMYND8, ZNF112,
ZNF114, ZNF124, ZNF133, ZNF134, ZNF135, ZNF146, ZNF148, ZNF157, ZNF16, ZNF160, ZNF165, ZNF169, ZNF174, ZNF18, ZNF180, ZNF185, ZNF189, ZNF195, ZNF197, ZNF20, ZNF200, ZNF207, ZNF211, ZNF213, ZNF215,
ZNF219, ZNF22, ZNF222, ZNF226, ZNF229, ZNF232, ZNF233, ZNF235, ZNF236, ZNF24, ZNF248, ZNF25, ZNF250, ZNF251, ZNF263, ZNF266, ZNF267, ZNF268, ZNF274, ZNF275, ZNF276, ZNF277, ZNF280A, ZNF280C, ZNF280D,
ZNF282, ZNF287, ZNF292, ZNF296, ZNF3, ZNF30, ZNF300, ZNF304, ZNF317, ZNF318, ZNF322, ZNF326, ZNF329, ZNF333, ZNF345, ZNF346, ZNF347, ZNF354B, ZNF354C, ZNF358, ZNF366, ZNF367, ZNF37A, ZNF382, ZNF384,
ZNF385D, ZNF391, ZNF397, ZNF407, ZNF417, ZNF419, ZNF426, ZNF428, ZNF436, ZNF438, ZNF44, ZNF443, ZNF445, ZNF45, ZNF451, ZNF454, ZNF462, ZNF467, ZNF470, ZNF471, ZNF473, ZNF474, ZNF48, ZNF480, ZNF484,
ZNF487, ZNF488, ZNF496, ZNF497, ZNF500, ZNF501, ZNF502, ZNF503, ZNF507, ZNF511, ZNF512, ZNF513, ZNF514, ZNF516, ZNF518B, ZNF521, ZNF526, ZNF527, ZNF529, ZNF530, ZNF532, ZNF540, ZNF543, ZNF544, ZNF546,
ZNF548, ZNF549, ZNF550, ZNF555, ZNF557, ZNF559, ZNF565, ZNF566, ZNF567, ZNF569, ZNF570, ZNF573, ZNF577, ZNF579, ZNF580, ZNF582, ZNF584, ZNF586, ZNF587, ZNF589, ZNF592, ZNF593, ZNF598, ZNF599, ZNF606,
ZNF607, ZNF608, ZNF609, ZNF610, ZNF613, ZNF614, ZNF618, ZNF619, ZNF620, ZNF622, ZNF623, ZNF624, ZNF626, ZNF638, ZNF639, ZNF641, ZNF646, ZNF649, ZNF652, ZNF653, ZNF654, ZNF655, ZNF660, ZNF662, ZNF665,
ZNF667, ZNF668, ZNF674, ZNF677, ZNF680, ZNF683, ZNF687, ZNF689, ZNF695, ZNF696, ZNF7, ZNF70, ZNF701, ZNF703, ZNF704, ZNF707, ZNF709, ZNF71, ZNF710, ZNF711, ZNF717, ZNF736, ZNF740, ZNF747, ZNF749,
ZNF750, ZNF75A, ZNF75D, ZNF76, ZNF764, ZNF766, ZNF768, ZNF77, ZNF770, ZNF772, ZNF774, ZNF776, ZNF777, ZNF778, ZNF780A, ZNF780B, ZNF782, ZNF783, ZNF784, ZNF786, ZNF787, ZNF789, ZNF79, ZNF790, ZNF792,
ZNF799, ZNF8, ZNF80, ZNF800, ZNF804A, ZNF804B, ZNF813, ZNF816, ZNF821, ZNF827, ZNF83, ZNF830, ZNF831, ZNF837, ZNF839, ZNF84, ZNF844, ZNF846, ZNF85, ZNF891, ZNF90, ZNF92, ZNHIT1, ZNHIT6, ZNRF1,
ZNRF3, ZP1, ZP2, ZPR1, ZRANB1, ZRANB2, ZRANB3, ZRSR2, ZRSR2P1, ZSCAN12, ZSCAN16, ZSCAN18, ZSCAN2, ZSCAN20, ZSCAN21, ZSCAN22, ZSCAN23, ZSCAN29, ZSCAN30, ZSCAN31, ZSCAN32, ZSCAN4, ZSCAN9, ZSWIM1, ZSWIM2,
ZSWIM5, ZSWIM6, ZSWIM7, ZSWIM8, ZW10, ZWILCH, ZWINT, ZYG11A, ZYG11B
